Organism: Homo sapiens
Source: Harmonizome dataset CTD Gene-Chemical Interactions
Set type: chemical
Association: gene-chemical associations by manual literature curation
Measurement: association by literature curation

Genes (35):
- PRDX2 (peroxiredoxin 2)
- ANXA1 (annexin A1)
- ANXA5 (annexin A5)
- TNF (tumor necrosis factor)
- BCL2 (BCL2 apoptosis regulator)
- PFN1 (profilin 1)
- HSPA5 (heat shock protein family A (Hsp70) member 5)
- S100A11 (S100 calcium binding protein A11)
- CXCL8 (C-X-C motif chemokine ligand 8)
- PA2G4 (proliferation-associated 2G4)
- GSTM3 (glutathione S-transferase mu 3)
- FLNA (filamin A)
- HNRNPA2B1 (heterogeneous nuclear ribonucleoprotein A2/B1)
- BAX (BCL2 associated X, apoptosis regulator)
- CASP9 (caspase 9)
- GAPDH (glyceraldehyde-3-phosphate dehydrogenase)
- PPIB (peptidylprolyl isomerase B)
- RELA (RELA proto-oncogene, NF-kB subunit)
- EEF1A1 (eukaryotic translation elongation factor 1 alpha 1)
- H2AC11 (H2A clustered histone 11)
- ALPP (alkaline phosphatase, placental)
- CASP3 (caspase 3)
- PGK1 (phosphoglycerate kinase 1)
- PGK2 (phosphoglycerate kinase 2)
- PRDX5 (peroxiredoxin 5)
- HSPD1 (heat shock protein family D (Hsp60) member 1)
- LDHA (lactate dehydrogenase A)
- BAD (BCL2 associated agonist of cell death)
- S100A6 (S100 calcium binding protein A6)
- NME1 (NME/NM23 nucleoside diphosphate kinase 1)
- SKP1 (S-phase kinase associated protein 1)
- PDIA6 (protein disulfide isomerase family A member 6)
- BECN1 (beclin 1)
- RRM1 (ribonucleotide reductase catalytic subunit M1)
- RAB1A (RAB1A, member RAS oncogene family)

Gene set: Graphite
An allotropic form of the element carbon consisting of layers of hexagonally arranged carbon atoms in a planar condensed ring system (graphene layers). The layers are stacked parallel to each other in a three-dimensional crystalline long-range order. There are two allotropic forms with different stacking arrangements, hexagonal and rhombohedral. The chemical bonds within the layers are covalent with sp(2) hybridization and with a C--C distance of 141.7 pm. The weak bonds between the layers are metallic with a strength comparable to van der Waals bonding only. (Chemical Entities of Biological Interest Ontology, CHEBI_33418)
Link: http://ctdbase.org/detail.go?type=chem&acc=D006108
